Organism: Escherichia coli K-12
Source: Gene Ontology annotations
Aspect: biological process
Evidence codes: IBA biological aspect of ancestor; IDA direct assay; IEA electronic annotation

Genes annotated directly (6):
- fieF (Zn(2(+))/Fe(2(+))/Cd(2(+)) exporter): involved in, IDA PMID:15549269; IEA
- pitA (metal phosphate:H(+) symporter PitA): involved in, IEA
- zitB (Zn(2(+))/Cd(2(+))/Ni(2(+))/Cu(2(+)) exporter): involved in, IBA
- zntA (Zn(2(+))/Cd(2(+))/Pb(2(+)) exporting P-type ATPase): acts upstream of or within, IDA PMID:9405611
- zntB (Zn(2(+)):H(+) symporter): acts upstream of or within, IDA PMID:12142406 | involved in, IEA
- zupT (divalent metal ion transporter ZupT): involved in, IEA

Further genes annotated to more specific terms (3):
znuC, znuA, znuB

GO term: zinc ion transmembrane transport
A process in which a zinc II ion is transported from one side of a membrane to the other by means of some agent such as a transporter or pore.
Identifier: GO:0071577
Synonyms: zinc II ion transmembrane transport; zinc ion membrane transport; zinc transmembrane transport
Parent terms: is a zinc ion transport; is a monoatomic cation transmembrane transport
Child terms with annotated genes: zinc ion import across plasma membrane (5)
